Organism: Rattus norvegicus
Source: Alliance of Genome Resources disease annotations
Evidence codes: IEA electronic annotation

Associated genes (1):
- Tmco1 (transmembrane and coiled-coil domains 1): implicated via orthology, IEA based on TMCO1 (Hsa)

Disease: craniofacial dysmorphism, skeletal anomalies, and impaired intellectual development syndrome 1
A craniofacial dysmorphism, skeletal anomalies, and mental retardation syndrome that is characterized by cranial involvement with macrocrania at birth, brachycephaly, anomalies of middle fossa structures including hypoplasia of corpus callosum, enlargement of septum pellucidum, and dilated lateral ventricles, as well as cortical atrophy and hypodensity of the gray matter and that has material basis in homozygous mutation in the TMCO1 gene on chromosome 1q24.
Identifier: DOID:0081124
Synonyms: CFSMR1; CRANIOFACIAL DYSMORPHISM, SKELETAL ANOMALIES, AND IMPAIRED INTELLECTUAL DEVELOPMENT 1
Parent terms: is a autosomal recessive disease; is a craniofacial dysmorphism, skeletal anomalies, and mental retardation syndrome
